REACTOME_AMPLIFICATION_AND_PROPAGATION_OF_COAGULATION_CASCADE
Mus musculus, MSigDB 2026.2.Mm, Reactome pathways

Amplification and propagation of coagulation cascade

Exact source: R-MMU-9769743

Members (18):
- F2 (coagulation factor II)
- Vwf (Von Willebrand factor)
- Serpinc1 (serine (or cysteine) peptidase inhibitor, clade C (antithrombin), member 1)
- Gp1ba (glycoprotein 1b, alpha polypeptide)
- Proc (protein C)
- Pros1 (protein S (alpha))
- Gp5 (glycoprotein 5 platelet)
- Serpina5 (serine (or cysteine) peptidase inhibitor, clade A, member 5)
- Gp9 (glycoprotein 9 platelet)
- Serpine2 (serine (or cysteine) peptidase inhibitor, clade E, member 2)
- Serpind1 (serine (or cysteine) peptidase inhibitor, clade D, member 1)
- F10 (coagulation factor X)
- F9 (coagulation factor IX)
- F8 (coagulation factor VIII)
- F11 (coagulation factor XI)
- F5 (coagulation factor V)
- Ano6 (anoctamin 6)
- Gp1bb (glycoprotein Ib, beta polypeptide)
